E(var)3-9 (Enhancer of variegation 3-9)
Drosophila melanogaster, TFLink, small- and large-scale evidence

Targets (164):
Ac78C, Ac78C-RA, Acsf2, Agps, APP-BP1, Arl4, Art3, AsnS, Atg17, Bdp1, Best1, bmm, C901, Ca-alpha1T, cact, CAH3, Golgin97, Cdk12, CG10249-RJ, CG10467, CG10467-RA, CG10584, CG11089, CG11267, CG12643,
CG12909, CG13390, CG13390-RA, CG13921, CG13921-RC, CG13933, CG14796-RA, CG14965, CG17294, CG1907, CG3009, CG31381, CG31381-RA, CG32767, CG32767-RB, CG3358, CG34126, CG34126-RB, CG3744, CG43293, CG43347, CG4558, CG4658, CG5004, CG5611,
CG5757, CG5846, CG6204, CG6565, CG7394, CG7849, CG8067, CG8079, CG8142, CG8320, CG8353, CG8360, CG8372, CG8892, chb, Chchd2, chif, Chro, Cht11, CIA30, cnn, COX5B, cpo, Ctf4, cu,
CycE, Cyp6u1, D19B, dC1GalT6, dco, DIP2, Dpp10, Dus2, E(z), eIF2Bbeta, elm, Eno, Fbxl4, fok, fws, gb, GCC185, Hem, Hexo2, Hsp27, Hsp83, IFT52, IleRS, Irbp18, Kank,
Kap-alpha3, KLHL18, l(2)gd1, l(2)k09848, Lap1, loj, Lon, mbc, mbc-RA, MED27, MED30, MFS10, MICAL-like, Mob2, moody, mrj, mRpL23, mRpL41, mRpS10, Msp300, Mtl, mtSSB, Mur2B, ND-MWFE, Nup98-96,
Oatp30B, Oatp30B-RC, Ogg1, ORF1, out, Pex11, ph-d, ph-d-RB, ph-p, PIG-F, PolD2, Polr3E, Ppt1, Reps, Rev1, RNaseZ, RpS3A, RpS5a, Rrp40, Rtnl1, Rtnl1-RD, SAK, Sin-RC, SMC6, Son,
Sox14, spi, spri, Ssl1, su(r), swa, Tdrd3, TppII, Ucp4A, Ufsp1, Ugalt, Vha16-1, wac, Xe7
